# nuclear type mitochondrial complex I deficiency 4

Organism: Mus musculus
Source: Alliance of Genome Resources disease annotations
Evidence codes: IEA electronic annotation

A nuclear type mitochondrial complex I deficiency that has material basis in homozygous or compound heterozygous mutation in the NDUFV1 gene on chromosome 11q13.2.

Associated genes (1):
- Ndufv1 (NADH:ubiquinone oxidoreductase core subunit V1): implicated via orthology, IEA based on NDUFV1 (Hsa)

Identifier: DOID:0112082
Synonyms: MC1DN4; NDUFV1-related condition; NDUFV1-related disorder; NDUFV1-related disorders
Parent terms: is a autosomal recessive disease; is a nuclear type mitochondrial complex I deficiency
